# chemokine biosynthetic process

Organism: Homo sapiens
Source: Harmonizome dataset GO Biological Process Annotations 2015
Set type: biological process

The chemical reactions and pathways resulting in the formation of chemokines, any member of a family of small chemotactic cytokines; their name is derived from their ability to induce directed chemotaxis in nearby responsive cells. All chemokines possess a number of conserved cysteine residues involved in intramolecular disulfide bond formation. Some chemokines are considered pro-inflammatory and can be induced during an immune response to recruit cells of the immune system to a site of infection, while others are considered homeostatic and are involved in controlling the migration of cells during normal processes of tissue maintenance or development. Chemokines are found in all vertebrates, some viruses and some bacteria. (Gene Ontology, GO_0042033)

Genes (1):
IL18

Link: http://amigo.geneontology.org/amigo/term/GO:0042033
